Transcription factor: NFATC1 (nuclear factor of activated T cells 1)
Species: Homo sapiens
Database: ChEA3 tissue library, prostate
Content: genes co-expressed with the factor in samples of this tissue

Co-expressed genes (300):
ZFP36, KDM6B, NFATC2, PER2, MIDEAS, MMP19, FOSB, PLEKHG2, FOSL2, HIC1, AKNA, EGR1, PHLDB1, EGR3, SOCS3, SAMD4B, CRISPLD2, MYO1F, NR4A3, CIITA, SLC2A3, EMP1, TNS1, STAT3, CSRNP1,
ITGAX, EGR2, JUNB, KLF2, SYNE1, GTPBP1, VMP1, RPL29P14, IRF1, ARID5A, NPIPB4, PLEKHO2, AOPEP, RP11-631M6.3, ITGA5, SETBP1, TRIB1, KLHL29, JUND, TCF7, ZNF331, PHYKPL, CREBBP, AC010970.2, FBXW4P1,
ATP6V0A1, NDEL1, NR4A1, MIDN, AUTS2, ADAMTS4, IQCN, NUMBL, SOCS2, SMG6, TSC22D2, TACC2, METTL21A, DPH1, PIGL, ADAMTSL4, PLEKHM1P1, PCSK7, CACNA1C, KMT2D, MYO15B, RFX2, PPP1R12B, C2CD3, VPS37B,
RP11-216M21.1, BCL3, DNHD1, SORBS1, ZSWIM4, FOS, POLR2J3, RP11-613M10.9, SNED1, WHRN, SNRNP70, ELN, CFLAR, NHSL2, PIEZO2, ATP5PDP4, ITPKC, ZNF516, KDM4B, YPEL2, SPDYE16, ASPG, FES, AC009060.1, DIP2C-AS1,
LDLRAD4, PDLIM3, COX6B1P3, BHLHE40, TRIM56, CD93, USP36, CREB3L1, MAML2, ATXN1, KLF6, HPS4, RREB1, LENG8, DACT1, RRBP1, ZHX2, SLC22A20P, SMG1P7, COL27A1, ARHGAP17, BBS5, SRRM2, ENOSF1, AP000347.2,
MLLT6, TTLL3, AKAP13, SLC27A1, NFKBID, EP300, GADD45B, RP11-188C12.2, HELB, CRY2, RP11-848G14.5, NUTM2G, LARGE1, PNPLA7, STAG3, CHD2, C15orf40, DLC1, SYNPO2, MLXIP, MNT, ZNF460, CARINH, RASGEF1B, MROH5,
PTP4A3, MECP2, KSR1, VPS53, NFASC, ARID1B, ETF1P2, RUNX1, LRRTM2, BRD4, SHROOM4, SPDYE2, ADAMTS9, RBPMS, NFKBIZ, YBX3, KANSL1, GGA1, SMG1P3, TACC1, TEP1, CYP2D6, MKRN5P, SPATA31G1, PHF21B,
DTX2P1, MZF1, CICP14, BICRA, NPIPB3, COL4A4, DMWD, STARD9, ZNF423, COL4A3, BOC, EHMT1, TRANK1, ZZEF1, RORA, TAMALIN, TP53INP2, GAS7, RUFY3, CNKSR3, SMG1P1, RNF213, MACF1, MCF2L, REV3L,
FBXO32, INSR, RASSF2, SAMD4A, ACOT11, CBFA2T3, SVIL, PER1, ZNF277, ELF2, RP11-274B21.1, RP11-192H23.4, PALLD, CUX2, MAPK10, ACSF3, ATXN7, TNRC6C, CCN2, ATF3, RP11-452D2.2, NLRC5, TNRC6B, ACAP1, ZNF274,
CYBC1, FILIP1L, CLEC16A, BCL6, EVC, DUSP1, FRMD4A, TPCN2, CLMN, GPRASP1, KLF9, TSPOAP1, CYTH1, IL4R, NR4A2, FGFR1, ARHGAP8, S1PR3, GLB1L3, NCOR2, DMD, CGNL1, ZNF469, KMT2A, TSSC2,
SIK3, SLC22A5, WTIP, CCDC57, CHST12, ERC1, SHANK2, HIVEP3, TRAPPC12, GTF2IRD2, FAM120B, NPIPB5, ACACB, ZNF609, AC010240.2, KIAA1755, MGRN1, UBAP1L, RASD2, RIPOR3, SYNE3, RP11-437B10.1, EXD3, SMG1, AC073333.1,
CSRP1, AL136097.1, CEACAM19, GRAMD4, TCF7L2, CRTC3, EFCAB12, DOCK6, CLK3, DENND2B, SYMPK, WDR27, SIPA1L3, GAB2, SYTL4, RBM47, IL10RA, PPP1R13B, SIK2, AC017081.1, AC017081.3, RPL7L1P9, SMG1P4, HDAC4, RILPL2
